Short-chain Fatty Acid Metabolic Process (GO:0046459)
Homo sapiens, Enrichr library GO Biological Process 2026

Set type: genes annotated to a Gene Ontology biological process
Resource: http://www.geneontology.org/

Genes (9):
MCEE, PCCB, ACSM1, OXSM, PCCA, CRAT, ACOT9, ACOT4, CES1
